regulation of antibacterial peptide biosynthetic process (GO:0002808)
Drosophila melanogaster, FlyEnrichr library GO Biological Process 2018

Set type: genes annotated to a Gene Ontology biological process

Genes (12):
- Dredd (Death related ced-3/Nedd2-like caspase)
- Fadd (Fas-associated death domain)
- Hel89B (Helicase 89B)
- IKKbeta (I-kappaB kinase beta)
- imd (immune deficiency)
- key (kenny)
- nub (nubbin)
- Parp1 (Poly-(ADP-ribose) polymerase 1)
- PGRP-LC (Peptidoglycan recognition protein LC)
- Rel (Relish)
- Tak1 (TGF-beta activated kinase 1)
- Tl (Toll)
